Relations of Homo sapiens RDH11 in MSigDB transcription factor motif sets, through Pathway Commons

RDH11 has its expression controlled by MYB; POU2F1; STAT1.